# Primary dystonia, DYT27 type ORPHA:464440

Organism: Homo sapiens
Source: Enrichr library Orphanet Augmented 2021
Set type: genes associated with a disease
Resource: http://www.orphadata.org/

Genes (101):
ABI3BP, ACTA2, ADAM12, ADAM33, ADAMTS12, ADAMTS2, ADAMTS5, ADAMTSL1, ADGRL4, ANGPTL2, ASPN, BGN, C1QTNF5, C1R, C1S, CALHM5, CCDC80, CCN4, CD248, CDH11, CLMP, CNN1, COL12A1, COL14A1, COL15A1,
COL1A1, COL1A2, COL3A1, COL5A1, COL5A2, COL6A2, COL6A3, COL8A1, CPED1, CXCL12, DCN, DDR2, DPT, ECM2, EDNRA, EFEMP2, ELN, EMILIN1, FAM180A, FAP, FBLN5, FBN1, FIBIN, FMOD, FNDC1,
GREM1, HAS2, HMCN1, HSPB6, ISLR, ITGA1, ITGA11, ITGBL1, LAMA2, LAMA4, LDB2, LMOD1, LRRC15, LTBP2, LUM, MEDAG, MFAP4, MMP2, MRGPRF, MXRA5, MYLK, NID2, NNMT, OLFML1, OLFML3,
PAMR1, PAPPA, PCDH18, PCOLCE, PDGFRA, PDGFRB, PODN, POSTN, PRRX1, PTGIS, RBMS3, SEMA5A, SGCD, SLIT3, SOD3, SPARC, SSC5D, SULF1, SVEP1, SYNPO2, TEK, THBS2, THY1, TMEM119, TNC,
VSTM4
